regulation of heart rate
Homo sapiens, miEAA, miRPathDB GO Biological process mature

microRNAs (4):
hsa-miR-1-3p, hsa-miR-133a-3p, hsa-miR-196b-5p, hsa-miR-199a-5p
